proton transmembrane transport
Arabidopsis thaliana, Gene Ontology annotations

The directed movement of a proton across a membrane.

Identifier: GO:1902600
Synonyms: hydrogen ion transmembrane transport; hydrogen transmembrane transport
Parent terms: is a monoatomic cation transmembrane transport
Child terms with annotated genes: energy coupled proton transmembrane transport, against electrochemical gradient (7); proton export across plasma membrane (11)
Aspect: biological process
Evidence codes: IBA biological aspect of ancestor; IDA direct assay; IEA electronic annotation; IMP mutant phenotype; TAS traceable author statement

Genes annotated directly (10):
- VHA-A2 (vacuolar proton ATPase A2): involved in, IMP PMID:20133698; IEA; IBA
- AT4G31040 (CemA-like proton extrusion protein-like protein): acts upstream of or within, IDA PMID:31665522 | involved in, IBA
- HA1 (H[+]-ATPase 1): acts upstream of or within, TAS PMID:8300635 | involved in, IDA PMID:8300635; IBA
- cemA (envelope membrane protein): involved in, IBA; IEA
- HA2 (H[+]-ATPase 2): involved in, IDA PMID:8300635; IBA
- NRT1.5 (nitrate transporter 1.5): acts upstream of or within, IDA PMID:28739644
- HA3 (H[+]-ATPase 3): involved in, IDA PMID:8300635; IBA
- KEA2 (K+ efflux antiporter 2): acts upstream of or within, IDA PMID:22551943 | involved in, IEA; IBA
- VHA-A3 (vacuolar proton ATPase A3): involved in, IMP PMID:20133698; IEA; IBA
- UCP5 (uncoupling protein 5): involved in, IDA PMID:16473895

Genes annotated directly: involved in, IEA; IBA (13):
AT1G10800, AT4G26710, AT5G55290, KEA1, KEA3, TUF, VAB1, VAB2, VAB3, VHA-A, VHA-A1, VHA-E2, VHA-E3

Genes annotated directly: involved in, IEA (142):
- AT1G16700 (Alpha-helical ferredoxin)
- AT1G29020 (Calcium-binding EF-hand family protein)
- AT1G32710 (Cytochrome c oxidase, subunit Vib family protein)
- AT1G53210 (sodium/calcium exchanger family protein / calcium-binding EF hand family protein)
- AT1G79010 (Alpha-helical ferredoxin)
- AT2G07687 (Cytochrome c oxidase, subunit III)
- AT2G07689 (NADH-Ubiquinone/plastoquinone (complex I) protein)
- AT2G07695 (Cytochrome C oxidase subunit II-like, transmembrane domain-containing protein)
- At2g07695
- AT2G07698 (ATPase, F1 complex, alpha subunit protein)
- AT2G07727 (cytochrome b)
- AT2G07741 (ATPase, F0 complex, subunit A protein)
- AT2G07751 (NADH:ubiquinone/plastoquinone oxidoreductase, chain 3 protein)
- AT2G07785 (NADH dehydrogenase family protein)
- AT2G07786 (miscRNA)
- AT2G16510 (ATPase, F0/V0 complex, subunit C protein)
- AT2G18480 (Major facilitator superfamily protein)
- AT2G19680 (Mitochondrial ATP synthase subunit G protein)
- AT2G20780 (Major facilitator superfamily protein)
- AT2G25610 (ATPase, F0/V0 complex, subunit C protein)
- AT2G34020 (Calcium-binding EF-hand family protein)
- AT2G34030 (Calcium-binding EF-hand family protein)
- AT3G07480 (2Fe-2S ferredoxin-like superfamily protein)
- AT3G27240 (Cytochrome C1 family)
- AT3G28710 (ATPase, V0/A0 complex, subunit C/D)
- AT3G28715 (ATPase, V0/A0 complex, subunit C/D)
- AT3G42050 (vacuolar ATP synthase subunit H family protein)
- AT3G58730 (vacuolar ATP synthase subunit D (VATD) / V-ATPase D subunit / vacuolar proton pump D subunit (VATPD))
- AT4G02580 (NADH-ubiquinone oxidoreductase 24 kDa subunit)
- AT4G02620 (vacuolar ATPase subunit F family protein)
- AT4G26210 (Mitochondrial ATP synthase subunit G protein)
- AT4G28060 (Cytochrome c oxidase, subunit Vib family protein)
- AT4G29480 (Mitochondrial ATP synthase subunit G protein)
- AT4G32530 (ATPase, F0/V0 complex, subunit C protein)
- AT5G08670 (ATP synthase alpha/beta family protein)
- AT5G08680 (ATP synthase alpha/beta family protein)
- AT5G08690 (ATP synthase alpha/beta family protein)
- AT5G13430 (Ubiquinol-cytochrome C reductase iron-sulfur subunit)
- AT5G13440 (Ubiquinol-cytochrome C reductase iron-sulfur subunit)
- AT5G40810 (Cytochrome C1 family)
- AT5G57815 (Cytochrome c oxidase, subunit Vib family protein)
- ATCHX1 (Cation/hydrogen exchanger family protein)
- ATCHX13 (Cation/hydrogen exchanger family protein)
- ATCHX5 (Cation/hydrogen exchanger family protein)
- ATCHX7 (Cation/hydrogen exchanger family protein)
- ATCHX8 (cation/hydrogen exchanger family protein)
- AtMg00040
- atp1 (ATPase subunit 1)
- ATP4
- ATP6-1
- atp6-2
- atp9 (ATPase subunit 9)
- atpA (ATP synthase CF1 alpha subunit)
- atpB (ATP synthase CF1 beta subunit)
- atpF (ATP synthase CF0 B subunit)
- atpH (ATP synthase CF0 C subunit)
- atpI (ATP synthase CF0 A subunit)
- ATPQ (ATP synthase D chain)
- AVA-P1 (ATPase, F0/V0 complex, subunit C protein)
- AVA-P2 (ATPase, F0/V0 complex, subunit C protein)
- AVA-P4 (vacuolar H+-pumping ATPase 16 kDa proteolipid subunit 4)
- AVP1 (Inorganic H pyrophosphatase family protein)
- CAX1 (cation exchanger 1)
- CAX2 (cation exchanger 2)
- CAX3 (cation exchanger 3)
- CAX4 (cation exchanger 4)
- CAX5 (cation exchanger 5)
- CAX6 (vacuolar cation/proton exchanger)
- CHX10 (cation/H+ exchanger 10)
- CHX11 (cation/H+ exchanger 11)
- CHX12 (cation/H+ exchanger 12)
- CHX14 (cation/hydrogen exchanger 14)
- CHX15 (cation/hydrogen exchanger 15)
- CHX16 (cation/H+ exchanger 16)
- CHX17 (cation/H+ exchanger 17)
- CHX18 (cation/H+ exchanger 18)
- CHX19 (cation/H+ exchanger 19)
- CHX2 (cation/H+ exchanger 2)
- CHX20 (cation/H+ exchanger 20)
- CHX21 (cation/H+ exchanger 21)
- CHX23 (cation/H+ exchanger 23)
- CHX24 (cation/H+ exchanger 24)
- CHX25 (cation/H+ exchanger 25)
- CHX26 (cation/H+ exchanger 26)
- CHX27 (cation/H+ exchanger 27)
- chx28 (cation/hydrogen exchanger 28)
- CHX3 (cation/H+ exchanger 3)
- CHX4 (cation/H+ exchanger 4)
- CHX6A (cation/H+ exchanger 6A)
- CHX6B (cation/H+ exchanger 6B)
- CHX9 (cation/H+ exchanger 9)
- CI51 (51 kDa subunit of complex I)
- CLC-A (chloride channel A)
- CLC-B (chloride channel B)
- cox2 (cytochrome c oxidase subunit 2)
- COX3
- COX6B (cytochrome C oxidase 6B)
- DET3 (vacuolar ATP synthase subunit C (VATC) / V-ATPase C subunit / vacuolar proton pump C subunit (DET3))
- EMB1467 (NADH-ubiquinone dehydrogenase)
- FRO1
- GTR1 (Major facilitator superfamily protein)
- GTR2 (Major facilitator superfamily protein)
- KEA4 (K+ efflux antiporter 4)
- KEA5 (K+ efflux antiporter 5)
- KEA6 (K+ efflux antiporter 6)
- MT-CYB
- MTACP-1 (mitochondrial acyl carrier protein 1)
- mtACP2 (mitochondrial acyl carrier protein 2)
- nad4L (NADH dehydrogenase subunit 4L)
- nad6 (NADH dehydrogenase subunit 6)
- nad7 (NADH dehydrogenase subunit 7)
- NAD9
- ND1
- ND2
- ndhB (NADH dehydrogenase subunit 2)
- ndhC (NADH dehydrogenase subunit 3)
- ndhG (NADH dehydrogenase subunit 6)
- ndhI (NADH dehydrogenase subunit I)
- ndhJ (NADH dehydrogenase subunit J)
- NHX1 (Na+/H+ exchanger 1)
- NHX2 (sodium hydrogen exchanger 2)
- NHX3 (Na+/H+ (sodium hydrogen) exchanger 3)
- NHX4 (sodium hydrogen exchanger 4)
- NHX5 (sodium hydrogen exchanger 5)
- NHX6 (Na+/H+ antiporter 6)
- NHX8 (Na+/H+ exchanger 8)
- PDE334 (ATPase, F0 complex, subunit B/B', bacterial/chloroplast)
- PGLCT (plastidic GLC translocator)
- PMT1 (polyol/monosaccharide transporter 1)
- PMT2 (polyol/monosaccharide transporter 2)
- PMT5 (polyol/monosaccharide transporter 5)
- PMT6 (Major facilitator superfamily protein)
- PUMP1 (plant uncoupling mitochondrial protein 1)
- SOS1 (sodium proton exchanger, putative (NHX7) (SOS1))
- TT12 (MATE efflux family protein)
- UCP2 (uncoupling protein 2)
- VAG2 (vacuolar ATP synthase subunit G2)
- VATG3 (vacuolar ATP synthase G3)
- VHA-C3 (vacuolar-type H[+]-ATPase C3)
- VHP2;2 (Inorganic H pyrophosphatase family protein)
- VMA10 (vacuolar membrane ATPase 10)
- VP2 (vacuolar H+-pyrophosphatase 2)

Genes annotated directly: involved in, IBA (10):
HA5, HA6, HA7, HA11, AT4G11730, HA8, HA9, AHA10, HA4, AT1G53760

Complexes and other annotated entities (3):
- CAX1 homodimer: involved in, IEA
- CAX1-CAX3 complex: involved in, IEA
- CAX3 homodimer: involved in, IEA

Further genes annotated to more specific terms (7):
- ndhD (NADH dehydrogenase subunit 4)
- ndhK (NADH dehydrogenase subunit K)
- ndhF (NADH dehydrogenase subunit 5)
- ND5
- AT5G11770 (NADH-ubiquinone oxidoreductase 20 kDa subunit)
- cox1 (cytochrome c oxidase subunit 1)
- nad4 (NADH dehydrogenase subunit 4)
